isopentenyl diphosphate biosynthetic process
Bos taurus, Gene Ontology annotations

The chemical reactions and pathways resulting in the formation of isopentenyl diphosphate, an isomer of dimethylallyl diphosphate and the key precursor of all isoprenoids.

Identifier: GO:0009240
Synonyms: IPP biosynthesis; IPP biosynthetic process; isopentenyl diphosphate anabolism; isopentenyl diphosphate biosynthesis; isopentenyl diphosphate formation; isopentenyl diphosphate synthesis
Parent terms: is a phospholipid biosynthetic process; is a isopentenyl diphosphate metabolic process; part of isoprenoid biosynthetic process
Child terms with annotated genes: isopentenyl diphosphate biosynthetic process, mevalonate pathway (4)
Aspect: biological process
Evidence codes: IBA biological aspect of ancestor

Genes annotated directly (1):
- IDI1 (isopentenyl-diphosphate delta isomerase 1): involved in, IBA

Further genes annotated to more specific terms (4):
- HMGCR (3-hydroxy-3-methylglutaryl-CoA reductase)
- PMVK (phosphomevalonate kinase)
- MVK (mevalonate kinase)
- MVD (mevalonate diphosphate decarboxylase)
